Organism: Homo sapiens
Source: Harmonizome dataset MotifMap Predicted Transcription Factor Targets
Set type: transcription factor
Association: target gene-transcription factor associations predicted using known transcription factor binding site motifs
Measurement: association by computational motif search

Genes (7):
- AP3B1 (adaptor related protein complex 3 subunit beta 1)
- APOC1 (apolipoprotein C1)
- CHCHD1 (coiled-coil-helix-coiled-coil-helix domain containing 1)
- FNDC3A (fibronectin type III domain containing 3A)
- NCDN (neurochondrin)
- OLMALINC (oligodendrocyte maturation-associated long intergenic non-coding RNA)
- RARA (retinoic acid receptor alpha)

Gene set: LXR direct repeat 4
